Organism: Homo sapiens
Source: Harmonizome dataset CTD Gene-Chemical Interactions
Set type: chemical
Association: gene-chemical associations by manual literature curation
Measurement: association by literature curation

Genes (10):
- ALOX5 (arachidonate 5-lipoxygenase)
- ICAM1 (intercellular adhesion molecule 1)
- MPO (myeloperoxidase)
- NFE2L2 (NFE2 like bZIP transcription factor 2)
- OCLN (occludin)
- SELE (selectin E)
- SELP (selectin P)
- TJP1 (tight junction protein 1)
- TNF (tumor necrosis factor)
- VCAM1 (vascular cell adhesion molecule 1)

Set: dinitrobenzenesulfonic acid
Link: http://ctdbase.org/detail.go?type=chem&acc=C007488
